Organism: Homo sapiens
Source: Harmonizome dataset DISEASES Text-mining Gene-Disease Association Evidence Scores
Set type: disease
Association: gene-disease associations from automated text-mining of biomedical literature
Measurement: association by text-mining

Genes (1649):
COL7A1, TNFRSF1B, COL17A1, FLG, CD4, CD79A, SERPING1, IKBKG, TNF, DSG1, UROD, CCL17, EGFR, DKC1, DSG3, KRT10, LMNA, KRT16, KRT1, IVL, KNG1, TSLP, CDSN, KRT14, ICAM1,
LAMB3, HLA-C, IL31, ACE, IL4, CRP, LORICRIN, ATP7A, S100A7, DSP, ATP2A2, INS, MS4A2, ALB, RECQL4, CAMP, IL1A, LAMC2, BSCL2, CCL27, GJB3, HSPG2, IL2, TAC1, AGPAT2,
IL1B, HLA-A, IL1RN, C1S, ATP2C1, KRT9, FOXL2, RNASE3, FOXP3, CCL22, LCE3C, NPS, IL6, CA8, LCE3B, SELE, SPINK5, LEP, VDR, GJB4, ITGAL, KRT86, FCER1A, DNAH8, KRT5,
TGM1, LAX1, F12, DSG4, KRT81, CD68, DSC1, KLKB1, CSF2, TARS1, HRH1, HLA-B, C5AR1, POMC, CXCL8, ACVRL1, DST, ITGB4, NOP10, G6PD, IL5, DEFB4A, CXCL10, FN1, KRT6A,
CXCR3, PLEC, UROS, IL2RA, KRT17, TGFB1, NDUFA5, TLR2, ITGA6, ALPP, GJB2, NLRP3, ALPG, ALPL, NGF, IL17A, CCL20, INSR, LPAR6, HRAS, FBLN5, CCHCR1, IL10, CARD14, GOT2,
KLK5, IFNA1, TINF2, MPO, CABIN1, LPIN1, PPL, FERMT1, MEFV, NTRK1, JUP, HLA-DRB1, SHBG, LPP, LIPH, GOT1, MBTPS2, CCL2, PRF1, STAT3, FTL, CMA1, VCAM1, FTH1, ADSL,
GZMB, PSTPIP1, PPARG, MRAP, CCL13, ITPKC, CCR6, CLEC2A, KRT2, CP, ZMPSTE24, CXCL9, PRTN3, CD86, CSN1S1, LYZ, USB1, MMP9, TRAF3IP2, NCAM1, S100A9, CD40, IL22, TRIM21, STAT6,
IL18, C3, HLA-E, S100A8, NELFCD, CTLA4, TP53, PKP1, NHP2, ERAP1, PTGS2, KRT6B, AAGAB, TNFRSF1A, TNIP1, KLK7, VEGFA, CCR5, CTSC, CD58, SHARPIN, PIK3C2A, CCR3, CD80, SLURP1,
ELANE, RNF114, KRT15, IL23A, HFE, FGFR3, FGF7, SELL, CCL5, CD69, CASP14, ITGAM, WRN, PYCR1, CARD17P, FCER2, STAT1, GNLY, C1R, PDE4A, IGF1, TLR4, ERBB2, IL13, C4A,
SELP, SOD2, F2, TGM5, TERT, FLCN, CXCL1, CD34, TRPV3, CD83, AIRE, EMD, PCNA, JUN, ZNF750, TMC6, BTD, IL23R, ABCA12, KRAS, MMP1, DSC3, CCL26, TNFAIP3, MIF,
SERPINA4, IL20RA, CD19, CALCA, AR, PTGDR2, FASLG, HARS1, ELN, F8, NOD2, FLG2, TLR9, MVK, IL20RB, SLC29A3, MTOR, TIA1, OSMR, TLR7, MMP2, GORAB, CCL11, PATE1, GJB6,
DOCK8, EVPL, ATP6V0A2, CLEC4C, CAT, ENG, MMP3, CFP, ZNF816, HRNR, KRT71, CD40LG, RETN, SERPINB1, MX1, IFNA2, FGFR2, HLA-DQA1, NRAS, CD63, LAMP3, TGM3, EFEMP2, CDAN1, ALOX5,
TF, TBX21, TMC8, PCLAF, A1BG, PLG, CCR7, RNASE7, CD1C, F3, CD44, GATA3, HECA, TNC, MICA, TYR, IL17C, VIP, KLRB1, DSC2, KRT74, RO60, LAMA3, AREG, ITGAE,
CD5, CD163, HBA2, OAT, FOXN1, KRT13, AKT1, S100A12, S100A7A, F2RL1, CCL18, KRT4, TCF19, SOX18, PTGDS, PSMB8, LCE3D, LMNB2, RSPO4, ATM, CAVIN1, CARTPT, HRH4, MGP, CRH,
GCG, SRCIN1, NAT9, IL19, STS, CSF3, LOX, HMGA2, PTGS1, UGT1A1, RNASE2, KLK6, CASP3, CCL3, CD207, IFIH1, SNRNP70, PPARA, IFNG, RECQL5, TIMP1, RECQL, TCHH, CDH1, IL16,
PLA2G1B, ADAR, RARRES2, EBP, CYCS, CMKLR1, TRPV1, TPT1, HOXC13, FBN1, DCXR, TYMS, FLNA, PSIP1, XPNPEP2, HR, JAK2, LAMB2, CPOX, GUSB, CXCL11, RDH11, ATOX1, KLRD1, NFKBIA,
STAT4, PLAT, EPX, CCL4, IL22RA1, LCK, TLR3, HBA1, LTF, SST, ALDH18A1, CD276, HBEGF, TACR1, REL, AARS1, ACTL9, BAK1, TOP1, ATP12A, EDA2R, ATP4A, ACP3, PTH, CRLF2,
PKM, HSPD1, TMEM79, FOXP2, TYK2, DCD, IL4R, PI3, GGT1, GSTA1, SULT2A1, ADSS2, IL3, FBXL19, UGT1A6, HNMT, KIR2DL1, PPIG, ICAM3, SPINK9, MDS2, NR3C1, LCE3A, LPIN2, SHQ1,
FADS2, SDR16C5, ECM1, GPX1, TNFSF13B, CCL21, VWF, PSORS1C1, GSTA3, GSTA2, KCTD7, MME, GSTA4, PTPN22, DES, CSTA, SLC39A4, MAMDC4, IFNB1, CALM3, IL7R, CALM2, RTEL1, CD1B, CALM1,
EDA, FOS, TSPO, MUC1, EDNRA, APOB, HSF4, CD209, PER1, GPX4, PTEN, CYP1A2, ADAT3, CD7, MMP8, SEMA3A, C6orf15, GPX5, MACF1, TMEM232, NFAT5, ITGA4, B3GAT1, DNTT, SERPINA1,
DPP4, IL18BP, SYK, GZMH, KRT75, SREBF1, CD36, KRT85, TRIM24, B2M, CYP27B1, SCARB2, CYP2S1, TPMT, LAP3, MKI67, CCL24, PGLYRP4, SELPLG, LYNX1, AFP, HPR, AP1S3, CISH, TLR1,
AHR, CXCR2, HP, CCL1, HLCS, TGM2, CCL19, EHF, LTA, FGF2, SERPINC1, SPATA2, TRUB1, SOCS3, SRC, DHODH, SPINK6, TRAC, CDKN2A, TGFB2, DCAF17, JAK3, TRUB2, ODC1, BAX,
IL36R, SCARB1, KRT3, HMOX1, CTSG, PEPD, RAG1, CLDN1, NGFR, CYP3A4, NHS, OVOL1, HSPA4, TARS2, HLA-DRB4, PTPN11, JAK1, CCNE1, PTPN12, GLA, CX3CL1, SLC12A8, SPRR1B, NOTCH1, ADA2,
SARS1, ADA, APOA1, DHFR, CRHR1, MYD88, CTC1, GSN, PPOX, CXCL2, ALAD, HLA-DMA, TG, IL12B, HLA-DQB3, CCR8, CYP2B6, CIDEC, RORC, FCGR2A, PFDN4, GAPDH, TIMP2, DEFB103B, ACTG1,
IFNLR1, SSH1, COG6, SOCS5, IL17RA, GHRH, PTAFR, CRABP2, SLC6A19, EXPH5, TTR, DEFB103A, TXNL1, KLK14, CD200, CD1D, FBXO17, KRT76, ITGB2, PPP2R3B, IGFL1, PFN4, S100B, PFN2, KDR,
ABCC9, LIG3, CYP2C9, SRD5A2, LTA4H, PTPRD, COL6A5, CD27, DBH, PTGDR, ESR1, ELOVL6, CYP1A1, LCE5A, SPG7, RPS6KA5, AURKAIP1, DSG2, IRF2, SERPINF2, PGLYRP3, KLK3, CXCL13, PRL, SRY,
PRRC2A, CCL8, CTRL, KLK8, CCR2, PFN1, NAMPT, IDH2, TNFSF4, FGF1, MMP7, APOLD1, MBD5, TPO, HSP90AA1, HLA-DQB1, GAR1, RIN2, DPT, CXCR1, HRH2, APCDD1, APOC3, GJA1, IRF1,
WSCD2, PSORS1C2, PTPRC, MC1R, NLE1, SART3, LPIN3, HLA-DQA2, PPBP, LTB4R, NACA3P, FOXH1, PTCRA, TLR5, SPTLC2, BCL2L1, NTS, AHSG, PKP2, SRRM1, HMGB1, FCGR1A, TLR8, SLC25A46, BDKRB2,
HLA-DPB1, ST14, MMP12, KLK1, PIK3R1, TPM1, OCLN, HDC, RELA, CAV1, PLAAT4, NHERF1, CPN1, CYP26A1, IL15, CTSS, SMAD4, CCL3L1, TRPS1, ACTB, FABP5, TMEM11, CX3CR1, ZHX2, PMEL,
DECR1, PDCL, IL10RA, ANXA5, EPS8L3, IL21, CENPB, IL33, TLR6, NFKBIZ, FARSA, PHF11, IGFBP3, CR1, SUMF2, LYPD5, KRT25, SPP1, MGAM, TNFRSF18, BCHE, EDARADD, REN, RNASEH2A, CYP24A1,
MAPK3, CALML5, UST, PLIN1, MED28, IL12RB1, FCGR2B, RBM28, PF4, MAPK8, KLK11, HLA-G, RHBDF2, SAA1, MB, NID1, DEFB104A, NCSTN, ENOSF1, IDH1, THAP1, BANF1, LAMC1, CASP8, RALA,
LAG3, UCP1, FCER1G, CYSLTR2, SERPINE1, SLITRK1, CCL4L1, UGGT1, ERCC2, PORCN, CYP2D6, EREG, OSCAR, CARMIL2, MED10, TEPSIN, TXNRD3, KRTDAP, PLPP7, ASRGL1, CYP4F8, LCN2, FUT4, ADAM33, SURF1,
JPT1, PDGFB, SLPI, IL7, ITGA2, CD8B, CLNS1A, FLT1, OSM, CYP2D7, NAT2, HMBS, RET, IL1R1, HACD3, PHB2, CTSD, IL12RB2, PIGA, BPIFB6, USP53, CNFN, CD6, PLEKHG7, IGFLR1,
NDUFS7, CTSL, NTF3, BLK, MORC3, IL17RE, A2ML1, MLANA, AMBP, FUT7, KLRK1, SLC17A5, SMPD1, MASP2, MLN, ERBB3, RDH16, ALX4, ACP1, PRR9, SCD, BCL2, ALK, NOS2, BPNT1,
OR10A3, TFRC, KLRC2, ICAM2, NPY, THBD, VEGFC, PGLYRP2, EMSY, LYN, CYSLTR1, MIR203A, ATR, WDR11, PCP2, HLA-DRB5, APOH, CCND1, OR10T2, MMD, CLDN7, CCL7, RAC1, CD2BP2, CCL4L2,
LPL, SMUG1, EDN1, IFNL1, SLC27A4, WNT5A, PGLYRP1, VNN3P, C12orf57, RARS1, AOC3, ACKR1, IL17RD, INPPL1, SPRR4, LYPD2, MCUB, PLAU, MMP10, TRIM71, TOX, RNF31, ZGPAT, PTGER4, C1QBP,
SAT1, SPRR2D, CYP2C19, MMP14, GJB5, DYNLT1, LACRT, IGHE, IL32, ATP2C2, RAG2, LTC4S, MIR21, NISCH, TCHHL1, IGF1R, ACHE, CTSE, THY1, KL, RAC3, TNFSF10, CD59, VCL, WNT10A,
MUC5B, CCR10, MAPK14, SLC22A4, DEFB1, APPL1, TRPA1, DDX19B, RBP4, CD2, GSTT4, GSTT1, CXCL12, RCE1, GFAP, AQP3, SYNE3, CCR1, KRT33B, DAND5, GPI, NFAM1, LMNB1, SERPINB3, CTSV,
PGM1, HACL2, TAT, ITLN1, NR4A1, SMNDC1, MBD4, PRCP, PLCD1, OR6B1, CREM, BDNF, MRC1, CFB, STX17, ANXA1, CDH3, LALBA, CFD, KITLG, PER2, PPARD, AGPS, KRT38, GNRH1,
HPGDS, SLC35A2, FST, FOSL1, IL6R, SERPINB7, EXTL3, NTF4, PPP4C, AFF2, POLK, TERF1, FLT4, ASIP, MMP13, BAG6, MYG1, PON1, DYNC1I2, XPA, BLMH, ADAT1, VIT, PRMT9, COL23A1,
PIK3CA, NF1, AQP5, APP, FLAD1, MICB, WDR13, GSTP1, LBR, LARS1, PTCH1, HLA-DMB, HBD, TIMP3, S100Z, FGF5, PDPN, NACA, TREX1, KRT72, NFKB1, CNR1, IDO1, GSTM1, PADI3,
CCRL2, CD46, DMD, KIR3DL2, COG7, TGFBR2, SERPINB8, IL33R, RIGI, ERBB4, TNFRSF21, POFUT1, PLA2G4A, NOS3, HAS2, PIDD1, PTER, COL1A2, TJP1, PGF, MPIG6B, OMD, MITF, FOXD3, ACRV1,
APOE, TIPE3, F11, YDJC, LCE2B, LRTM1, CNEP1R1, CXCL5, ADAM17, PROS1, MTHFR, CCS, SUCLG2, NLRP1, AADACL3, LAT, PDC, YBX2, PPIB, CYGB, FASN, SOCS1, LY75, CYTL1, FURIN,
CST6, GRP, FLII, RFXANK, FYN, ISG15, AGPAT1, COPB2, FUT2, CHST11, ARHGEF1, S100A11, PYCR2, PYCR3, TRIM37, ARSH, FIP1L1, SMAD3, TRIM33, POU5F1B, GGT2P, GARS1, ARAP2, CMAS, SEBOX,
SH2D3C, MIXL1, FECH, NAA50, ECPAS, GC, GCNA, ANTXR2, DGAT1, CD180, FAM167A, ZDHHC13, MICU1, LIM2, KRT83, LGALS8, LGALS3, COG2, SERPINB13, DKK1, THBS1, ITGA3, GSDMA, HPX, CFH,
ANPEP, AP1S1, SMAD2, EIF4E3, LYVE1, PDLIM1, AGR3, FPR2, POC1A, EIF2AK3, DLL1, STK40, DLK1, TXK, S100A2, UCN, ZNF12, PDE7A, HERC1, TMIGD2, CGREF1, IFRD2, COL24A1, HAND2, RBP1,
ASCL4, ATP7B, CADM1, SART1, HAS3, IL11, BIRC5, KLRC1, TRH, NT5C, MASP1, HDAC3, SERPINB6, HSD3B1, FIBP, F9, FBLL1, ANGPT1, CRHR2, PRSS21, DNAJA1, PITPNB, TP63, POLG, KRT37,
ALMS1, TNFSF18, PSME4, TPSB2, SPTLC1, CD300LB, NCDN, INA, CD1A, RPL6, PINX1, ITGB1, SH2D1A, MIB1, ECI1, CYP1B1, MSS51, CRISP1, CD22, SFTPD, ARG1, SLC2A1, TES, DDX11L8, DDX11,
CD72, IVD, HSPA1B, HPD, GJA4, IARS1, CXCL3, IL17RC, CSMD1, LPA, CRABP1, SMAD7, SOX14, ZNF519, ZC3H12C, NCAPH2, CD55, LELP1, ERVW-1, ATP13A1, ALAS1, G0S2, TNFRSF11B, MRGPRX2, SERPINB4,
HBB, RASSF9, SNRPE, CASP9, DCLRE1C, ARPC3, F5, PELI1, IFNGR1, NEUROD1, SPEG, GATA2, KIF3A, OAS2, TGFB3, ID1, ORM1, COL14A1, IKZF4, GOSR2, RXRA, F7, CBS, DCLK3, LCT,
UBE3B, SMARCA4, POR, FGF18, PCSK5, GAST, HDAC9, ULBP3, VWA7, ZNF271P, KANK2, CTDNEP1, PER3, EEF1A1, MGST2, STING1, PTGES, KMT2A, PAOX, FPR1, KLK13, TYROBP, OR10J5, OR3A2, MLX,
TMEM184C, LCA10, ITGAX, FCGR3B, HTRA1, HIF1A, ANK1, CD38, ERCC6, RBP2, RUNX1, ADAM10, SLC30A1, LRPAP1, GART, IGHV3-9, DPYD, BPIFC, BGLAP, RAB31, POU5F1, PMCH, CA2, KRT7, FADS1,
FLT3, DPEP1, HMGCR, CNPY4, MST1R, FBN2, IL36B, TRBV2, KAT8, OR4F29, CA3, IFI35, GPAT4, MX2, ABCB1, CARD8, IKZF3, TENT4B, PRSS8, GPR15LG, GHRL, NOD1, CD300LF, PGR, WDFY2,
UTP4, HSD17B1P1, PKLR, RPTOR, ITGA5, CD33, COX17, ERBIN, GSR, OR10K2, SGPL1, ZC3H12D, MCM5, IL22RA2, EDAR, FERMT2, CER1, PARP1, GLS2, UGT1A9, AIM2, SMOX, MAG, SEH1L, ARMC9,
PLA2G10, MIR146A, HBE1, FSCN3, AGER, CD8A, PRPF18, COLQ, MBL2, PTGER3, SPRR1A, TDO2, TRPV2, IRF7, CYLD, MRS2, P2RX7, CBLIF, S100A6, ANGPT2, ALOXE3, SOS1, STAB1, CD300E, ATP2A1,
DAXX, LHX5, ASB14, EZR, MIR31, ALOX12, GCH1, GRHL3, IGLV1-40, IFNE, COX5A, PTTG1, CTSB, MLLT1, COXFA4L3, KYNU, DMBX1, USP15, HAX1, CPSF4, DPP9, CTNND1, CREG1, RAPGEF1, SERPINH1,
HSPA1A, LSS, FGFR1, COX19, BPIFB2, ZNF397, IGHV6-1, MDFI, SHH, LGMN, TGFBI, MYOM1, CDH5, TNFRSF13C, USP8, PAX7, FBLIM1, PLAUR, FSCN2, DDI1, STAR, IRF3, PRDM4, VPS50, IL9,
NAT1, RIPK1, HSPA9, GLI1, DYNLRB1, NECTIN4, POLR2C, NLRP12, FKBP1A, DCT, HCAR2, KRTAP11-1, KRT24, PSENEN, RAX2, OTC, AKT2, NELL2, SNRNP40, APH1A, RAB12, PIP, DNAH17, CCDC88B, HID1,
MATN1, TSPAN7, MCM7, SLC24A4, PSEN1, KRTAP10-9, CEP76, RPRD1B, GPC6, TAB2, IGHM, BDKRB1, ALDH3A2, NRG1, WARS1, EMCN, TUBB6, KRT12, STUB1, ALOX12B, KDM5A, HS3ST3B1, SCNN1G, ERAL1, IFNK,
ELP1, NLRC4, SEC14L1, TRIP10, FES, ELMO2, TLNRD1, ESCO1, CEP68, CHURC1, CFI, PRKCH, MAGEE1, SLC30A4, GGN, FREM1, GP6, CERT1, CRLF1, ANKK1, PDCL2, GP5, GALR2, BMP1, CGA,
SKIL, C2, NSDHL, GMNN, PLCG2, PKP3, E2F8, HELZ, APLF, MCM2, HERC3, AANAT, PEG3, KCNK6, IL31RA, SELENOO, IFT122, FMN2, BATF2, SKA2, FREM3, GZMK, COA8, LAMB4, PTPN18,
TGFA, NCF1, GJC3, BTK, PGGT1B, MLPH, MED4, NCOR1, PNLIP, APEH, LDHC, MT2A, NRL, NPY5R, COL4A2, TMIE, PRKDC, C3AR1, FBXL7, PWP1, MAD2L2, MED1, TXNRD1, ZNF396, ABRA,
EHMT2, NPNT, PTHLH, FRMD4B, SPRR3, SLC17A9, DCPS, AZU1, ABI3BP, NPHS1, DPYS, ITGB3BP, DPP8, NDUFS2, CELSR3, TOP3A, PIN1, DLG3, RORA, IARS2, KDM4A, HERC2, KLF10, MC2R, PDSS1,
STARD4, CALD1, GALNT6, HSPB7, KDM4C, NR1I3, MC4R, PTPN2, SETD7, PGK1, PLCD3, IGLL5, GNG12, TRPV5, MECOM, RARG, MAGED1, ETFA, SESN3, SLC2A4, ABCC6, EFNA3, E2F6, GRHL1, C1orf167,
LEF1, NPY1R, NOTCH4, DAPK3, SLC22A14, FOXG1, AMER1, SEZ6L2, PAM, PVALB, SLCO1B3, IGLV1-44, DGAT2L6, CREB3L4, EMILIN2, MYL4, PIMREG, KCNE2, LDHA, HAL, S100A1, DCSTAMP, OSTF1, NCKIPSD, PPP6R3,
COL4A3, COL4A6, BSN, SBDS, PSMD10, SRD5A1, OTUD4, CCT5, ACD, TBXA2R, TAAR8, SUMO4, PLXNA1, HMGA1, FRAS1, LATS2, MOSPD3, SNX9, EPC2, AP3S1, RNF216, FREM2, OTUD4P1, ARID1B

Gene list: integumentary system disease
A disease of anatomical entity that is located_in the integumentary system comprising the skin and its appendages. (Human Disease Ontology, DOID_16)
